PID_TOLL_ENDOGENOUS_PATHWAY
Rattus norvegicus, MSigDB C2, Enrichment Map gene sets

Note: members projected from human orthologs

Genes (20):
Bgn, Cd14, Chuk, Hspd1, Ikbkb, Ikbkg, Irak1, Irak2, Irak4, Myd88, Rhoa, S100a8, S100a9, Sftpa1, Tirap, Tlr2, Tlr3, Tlr4, Tlr6, Vcan
